Kinase: INSR (insulin receptor)
Organism: Homo sapiens
Source: KEA3, mentha library
Content: binding partners from mentha

Interacting proteins (93):
ACTB AGAP2 AHSG ARRB2 ATIC CAV1 CLEC3A CRK CRKL CSK DNASE1L2 DOK1 DUSP18 DUSP19 ENPP1 FRS2 GRB10 GRB14 GRB2 GRB7 HACD3 HGS HRAS INPPL1 INS
INSL5 INSR INSRR IRF7 IRS1 IRS2 JAK1 JAK2 KHDRBS1 KIF5A KRT31 MAD2L1 MAPK1 MAPK3 MARCHF1 MOK MPZL2 NTRK1 PIK3R1 PLCG1 PON2 PPM1A PPM1F PRKAA1 PRKAA2
PRKCD PTPN1 PTPN12 PTPN2 PTPN6 PTPRB PTPRC PTPRG PTPRJ PTPRK PTPRO PTPRR RASA1 RHOB SCGB1D1 SH2B1 SH2B2 SHC1 SMAD2 SNX1 SNX17 SNX2 SNX27 SNX4 SNX6
SOCS1 SOCS3 SOCS6 SORBS1 SQSTM1 SSH1 STAT5A STAT5B STYX SYNCRIP TAFA3 TAFA4 TEAD1 TMEM17 UNC5CL VAV1 VAV3 YWHAB
